Organism: Homo sapiens
Source: Harmonizome dataset Pathway Commons Protein-Protein Interactions
Set type: interacting protein
Association: protein-protein associations from low-throughput or high-throughput protein-protein interaction data
Measurement: association by data aggregation

Genes (18):
- TUBB2B (tubulin beta 2B class IIb)
- TUBB1 (tubulin beta 1 class VI)
- TUBB4A (tubulin beta 4A class IVa)
- TUBB3 (tubulin beta 3 class III)
- TUBB4B (tubulin beta 4B class IVb)
- UBC (ubiquitin C)
- TUBB8 (tubulin beta 8 class VIII)
- CDC42 (cell division cycle 42)
- RHOC (ras homolog family member C)
- NCKIPSD (NCK interacting protein with SH3 domain)
- CENPA (centromere protein A)
- TCERG1 (transcription elongation regulator 1)
- APBB1 (amyloid beta precursor protein binding family B member 1)
- TUBB6 (tubulin beta 6 class V)
- TUBB2A (tubulin beta 2A class IIa)
- TOM1 (target of myb1 membrane trafficking protein)
- TUBB (tubulin beta class I)
- RHOD (ras homolog family member D)

Set: DIAPH2
diaphanous-related formin 2. The product of this gene belongs to the diaphanous subfamily of the formin homology family of proteins. This gene may play a role in the development and normal function of the ovaries. Defects in this gene have been linked to premature ovarian failure 2. Alternatively spliced transcript variants encoding different isoforms have been identified. [provided by RefSeq, Jul 2008] (NCBI Entrez Gene Database, 1730)
Link: http://www.ncbi.nlm.nih.gov/gene/1730
